Organism: Mus musculus
Source: Mouse Genome Informatics, Mammalian Phenotype annotations of single-gene genotypes

Genes whose perturbation gives this phenotype (1):
- Gjb6 (gap junction protein, beta 6): Gjb6<tm1.1Fama>/Gjb6<tm1.1Fama> PMID:20858605

Further genes annotated to more specific terms (17):
- Alg10 (ALG10 alpha-1,2-glucosyltransferase)
- Atp2b2 (ATPase, Ca++ transporting, plasma membrane 2)
- Chd7 (chromodomain helicase DNA binding protein 7)
- Cib2 (calcium and integrin binding family member 2)
- Clrn1 (clarin 1)
- Espn (espin)
- hb (head bobber)
- Myo7a (myosin VIIA)
- Otos (otospiralin)
- Pdzd7 (PDZ domain containing 7)
- Pou1f1 (POU domain, class 1, transcription factor 1)
- Slc26a5 (solute carrier family 26, member 5)
- Strc (stereocilin)
- Tecta (tectorin alpha)
- Thrb (thyroid hormone receptor beta)
- Ush1g (USH1 protein network component sans)
- Whrn (whirlin)

Phenotype: abnormal cochlear potential
anomaly in the evoked response of the cochlea
Identifier: MP:0006332
Parent terms: is a abnormal hearing electrophysiology
Child terms with annotated genes: abnormal cochlear microphonics (17)
